Gene list: decreased susceptibility to type iv hypersensitivity reaction
Species: Mus musculus (genes given as human orthologs)
Database: Harmonizome dataset MPO Gene-Phenotype Associations
Description: less likelihood of or resistance to developing an antigen-elicited cellular immune reaction that results in tissue damage, but does not require Ab participation; the response is seen at the area of contact (Mammalian Phenotype Ontology, MP_0005616)
Link: http://www.informatics.jax.org/searches/Phat.cgi?id=MP:0005616
Set type: phenotype
Association: gene-phenotype associations from phenotyping studies of knockout mice
Measurement: association by various assays depending on phenotype

Genes (58):
- CCL5 (C-C motif chemokine ligand 5)
- IGHM (immunoglobulin heavy constant mu)
- CCL13 (C-C motif chemokine ligand 13)
- CD44 (CD44 molecule (IN blood group))
- SPP1 (secreted phosphoprotein 1)
- IDO2 (indoleamine 2,3-dioxygenase 2)
- CCR7 (C-C motif chemokine receptor 7)
- CLEC4D (C-type lectin domain family 4 member D)
- AHR (aryl hydrocarbon receptor)
- CXCL10 (C-X-C motif chemokine ligand 10)
- FCER1G (Fc epsilon receptor Ig)
- F2RL1 (F2R like trypsin receptor 1)
- B4GALT1 (beta-1,4-galactosyltransferase 1)
- TRIP10 (thyroid hormone receptor interactor 10)
- NLRP3 (NLR family pyrin domain containing 3)
- NPY1R (neuropeptide Y receptor Y1)
- MMP19 (matrix metallopeptidase 19)
- PYCARD (PYD and CARD domain containing)
- IL21R (interleukin 21 receptor)
- CD83 (CD83 molecule)
- CEBPB (CCAAT enhancer binding protein beta)
- IL1B (interleukin 1 beta)
- HLA-DMA (major histocompatibility complex, class II, DM alpha)
- RELB (RELB proto-oncogene, NF-kB subunit)
- PGF (placental growth factor)
- CD28 (CD28 molecule)
- IL15 (interleukin 15)
- IL34 (interleukin 34)
- CD207 (CD207 molecule)
- IFNGR2 (interferon gamma receptor 2)
- SELP (selectin P)
- PTGER4 (prostaglandin E receptor 4)
- APOE (apolipoprotein E)
- ITGB2 (integrin subunit beta 2)
- TYROBP (transmembrane immune signaling adaptor TYROBP)
- TNFSF4 (TNF superfamily member 4)
- CD74 (CD74 molecule)
- NLRP12 (NLR family pyrin domain containing 12)
- EPHB6 (EPH receptor B6)
- FUT7 (fucosyltransferase 7)
- IDO1 (indoleamine 2,3-dioxygenase 1)
- ANXA5 (annexin A5)
- RAG2 (recombination activating 2)
- PTGDR2 (prostaglandin D2 receptor 2)
- IL17A (interleukin 17A)
- TNF (tumor necrosis factor)
- EEF1A2 (eukaryotic translation elongation factor 1 alpha 2)
- IL12A (interleukin 12A)
- CCL17 (C-C motif chemokine ligand 17)
- MMP3 (matrix metallopeptidase 3)
- IFNG (interferon gamma)
- SEMA4A (semaphorin 4A)
- PTGER1 (prostaglandin E receptor 1)
- IL1R1 (interleukin 1 receptor type 1)
- CLEC4E (C-type lectin domain family 4 member E)
- IL3 (interleukin 3)
- IL12B (interleukin 12B)
- ICAM1 (intercellular adhesion molecule 1)
